Organism: Mus musculus
Source: MSigDB 2026.2.Mm, Mammalian Phenotype Ontology

Members (194):
Il1rn, Polg, Ffar2, Sod1, Atp7b, Retnlb, Ccl2, Itgb2, Tnfrsf1b, Hexb, Gt(ROSA)26Sor, Siglech, Itln1, Trafd1, Clec4a2, Ifng, Ing4, Stat6, Il10, Cyrib, Rdur, Mta2, U90926, Mir146, Ifngr1,
Gnai2, Krt1, Tyk2, Adora2b, Stat1, Il18bp, Il4ra, Sros1, Cabin1, Rc3h1, Smcr8, Nfkbia, Sh3bp2, Socs2, Nlrp3, Slc33a1, Traf2, Prdx5, Pld4, Itgad, Ube2s, Wwp2, Itgal, Nlrx1, Scarb1,
Pomc, Il2, Tfpi2, Il12rb2, Tlr7, Usp18, Mefv, Crh, Igtp, Hnrnpd, Yod1, Ldlr, Tnk2, Olfm4, Tmem268, Mir122, Ramp1, Atg16l1, Arrb2, Asah1, Slamf6, Notch2, Stx11, Il23r, Trim31,
Fos, Unc93b1, Cav1, Zg16, Stk38, Tnfaip8, Lat2, Ppia, Usp49, Irgm1, Procr, Zfp35, Il6st, Dusp1, Nckap1l, Adamdec1, Ash1l, Lsm3, Inpp5d, C4bp, Trex1, Casp12, Rnf128, Tlr8, C3ar1,
Il1r1, Apex1, Hck, Tnf, Mep1a, Dusp11, N4bp1, Olr1, Ifnar1, Rab27a, Dhx58, Smg1, Cfhr1, Tnfaip8l2, Sectm1a, Thbd, Lgmn, Il23a, Trim8, Dusp22, Nod2, Nlrc3, Tbk1, Il6, Lgals3bp,
Cd209d, Lrrc4c, Mertk, Il1r2, Stat4, Siglece, Il18, Tnfrsf1a, Mvk, Plcd1, Mc4r, Adar, Ctse, Trim38, Lacc1, Ptpn6, Slc2a6, Ctsc, Pcsk1, Il27ra, Rhbdd3, Il22, Cxcr2, Brd2, Mavs,
Colgalt2, Irf1, Gpr101, Trem2, Prf1, Cd44, Fasl, Pilrb1, Sting1, Cebpb, Foxp3, Marchf5, Snrnp40, Nfil3, Il10ra, Marchf2, Il27, Lepr, Prap1, Tnfrsf10b, Pip4k2c, Zc3h12a, Lif, Vsig4, Tmem106a,
Nfe2l2, Lyn, Smpdl3b, C1qtnf4, Rnf122, Sirt3, Flt3, Tbc1d23, Trp53, Zdhhc12, Parg, Psmb10, Ncoa3, Wdr41, Osmr, Ace2, Bag4, Il13ra1, Tlr4

Set: MP_INCREASED_CIRCULATING_CYTOKINE_LEVEL
increase in the blood levels of any of the non-antibody proteins made by inflammatory leukocytes and some non-leukocytic cells that affect the behavior of other cells
Exact source: MP:0014493
